Gene set: COLO800 SKIN
Species: Homo sapiens
Database: Enrichr library Cancer Cell Line Encyclopedia
Set type: genes highly expressed in a cancer cell line relative to other lines
Resource: https://portals.broadinstitute.org/ccle/home

Genes (135):
MGAM CAPN3 MMP15 MELTF MFSD12 EXTL1 DCT TYRP1 SNED1 LRRK2 PLP1 CMTM5 UCN2 CDH19 NFATC2 ZNF106 FOXD3 SOX6 PLEKHA4 GRIK2 H1-9P CORO2B SCRG1 ITPK1 SDC3
ADAMTS9 CD200 LOC340037 SHISA4 TRIM63 MMP8 PAX3 CADM4 PKNOX2 EDNRB ITIH5 ST8SIA5 ANKS1A DIPK1C ISY1 SLC35F1 SNAI1 ANKRD45 MEGF10 DNAJC13 PI15 ARHGAP31 TMEM229B PNLIP GPR180
SERPINA3 SORCS1 LGI3 SH3PXD2A H1-1 GDNF MUC7 COL15A1 MRGPRX4 CSPG4 ROPN1L NELL1 APOD EGFEM1P ROPN1 ST6GALNAC3 RXRG HERC2 OLIG2 RHOJ SEMA3B CLSTN2 S100B PLCG1 B3GLCT
ARHGEF11 TYR TXK INKA2 PMP2 ASPA LOXL3 FGL2 SOX5 MIMS1 ACP5 CYP27A1 EGR3 ITGB3 EMILIN1 GAS7 S100A3 CPN1 LOC100507062 TF NCAM1 NGFR FABP7 XK ZIM3
RNASE1 MPZ GLB1L TBX2 S100A1 SLC45A2 SLITRK2 SHC4 LINC00479 TRIM51 KREMEN1 SOX10 TRPM1 CHL1 TAMALIN CEP63 RAB7A FLT1 PLEKHO2 P2RX7 DEFB124 CITED1 LOXL4 SYT6 COL11A1
THBS2 DAAM2 IL17D ACSBG1 CHST1 KCNJ10 LINC00327 LINC00310 C10orf90 RNF175
